Organism: Homo sapiens
Source: Probes & Drugs

Targets (4):
- MURE: covalent
- MURB: covalent
- CAVIN4 (caveolae associated protein 4): covalent
- MURD: covalent

Compound: PD138900
